Kinase: PRKCA (protein kinase C alpha)
Organism: Homo sapiens
Source: KEA3, mentha library
Content: binding partners from mentha

Interacting proteins (157):
ATP1A1, FSCN1, PRKCB, FBXO25, RALBP1, LMNA, RPS6KA2, SPAG1, NPM1, GIPC1, GRM5, PLD1, NOXA1, HDAC6, EGFR, TRIM41, RICTOR, RRAD, AVPR1B, DSP, TIAM1, ACIN1, GJA1, KLF5, HR,
GRIN2B, LNX2, SELL, FBXO21, H1-3, H3C12, PICK1, VPS4B, H1-2, RACK1, HSP90AA1, AVPR1A, CYP2S1, HMGA1, NR1H2, TMEM185A, SDC2, CHUK, PRKCE, TOP2A, HMGN1, JSRP1, MTOR, CCNL2, NUMB,
PRKCH, C1QBP, H1-1, TAS2R7, PTGIR, VTN, ELAVL1, ANXA6, OGG1, CBL, EIF2S1, TBXA2R, RIGI, KIF2A, TNP2, AKAP5, YWHAG, SLC25A11, DLG4, BTG2, NTRK1, TRPV6, PLCG2, LNX1, SCRIB,
GCLM, UBC, CCDC8, GRIN1, HMGN2, NCF1, PFKFB1, GRM7, PSMB4, WWC3, H1-6, WWC2, RBCK1, NFKBIA, CTNNB1, GLI3, PRKCA, H3-4, CASR, PPM1A, RAC1, FAS, GSK3A, HABP4, CD9,
PLA2G4A, SACM1L, PIP5K1A, SMURF1, AKAP12, GSK3B, CDKN2A, AFAP1, PPP1R14A, UQCRB, RGS2, MGMT, CYP3A4, AKAP13, HMGA2, BRAF, H1-5, MOV10, STXBP1, CD53, CACYBP, SHCBP1, WWC1, IKBKB, FGD4,
PATJ, GABRB3, MAPKAP1, NHERF1, YWHAZ, EIF4EBP1, DUSP11, NXF1, ITGB2, H1-4, STARD7, ITGB1, JAK1, TNP1, RNF31, HAND2, TYK2, PLD2, KIF11, NHERF2, MBP, IBTK, HAND1, SLC1A1, MAPK7,
HSP90AB1, EP300, EZR, LMNB1, PPARG, PRKCG, NFE2L2
